microRNA set: B cell receptor transport into membrane raft (GO:0032597)
Species: Homo sapiens
Database: miEAA, GO Annotations indirect mature

microRNAs (2):
hsa-miR-34a-5p hsa-miR-373-3p
